Organism: Homo sapiens
Source: Harmonizome dataset MiRTarBase microRNA Targets
Set type: microRNA
Association: target gene-microRNA associations from low-throughput or high-throughput microRNA targeting studies
Measurement: association by data aggregation

Genes (1):
- TOB1 (transducer of ERBB2, 1)

Gene list: hsa-miR-641
microRNA 641. microRNAs (miRNAs) are short (20-24 nt) non-coding RNAs that are involved in post-transcriptional regulation of gene expression in multicellular organisms by affecting both the stability and translation of mRNAs. miRNAs are transcribed by RNA polymerase II as part of capped and polyadenylated primary transcripts (pri-miRNAs) that can be either protein-coding or non-coding. The primary transcript is cleaved by the Drosha ribonuclease III enzyme to produce an approximately 70-nt stem-loop precursor miRNA (pre-miRNA), which is further cleaved by the cytoplasmic Dicer ribonuclease to generate the mature miRNA and antisense miRNA star (miRNA*) products. The mature miRNA is incorporated into a RNA-induced silencing complex (RISC), which recognizes target mRNAs through imperfect base pairing with the miRNA and most commonly results in translational inhibition or destabilization of the target mRNA. The RefSeq represents the predicted microRNA stem-loop. [provided by RefSeq, Sep 2009] (NCBI Entrez Gene Database, 693226)
Link: http://mirtarbase.mbc.nctu.edu.tw/php/detail.php?mirtid=MIRT039574
